Organism: Homo sapiens
Source: Harmonizome dataset GO Cellular Component Annotations 2015
Set type: cellular component

Genes (1):
INHBA

Set: activin complex
A nonsteroidal regulator, composed of two covalently linked inhibin beta subunits, inhibin beta-A and inhibin beta-B (sometimes known as activin beta or activin/inhibin beta). There are three forms of activin complex, activin A, which is composed of 2 inhibin beta-A subunits, activin B, which is composed of 2 inhibin beta-B subunits, and activin AB, which is composed of an inhibin beta-A and an inhibin beta-B subunit. (Gene Ontology, GO_0048180)
Link: http://amigo.geneontology.org/amigo/term/GO:0048180
